nephronophthisis 16
Caenorhabditis elegans, Alliance of Genome Resources disease annotations

A nephronophthisis that has material basis in homozygous mutation in the ANKS6 gene on chromosome 9q22.

Identifier: DOID:0111124
Synonyms: ANKS6-RELATED CONDITION; NPHP16
Parent terms: is a nephronophthisis
Evidence codes: IEA electronic annotation

Associated genes (1):
- mlt-2 (ANK_REP_REGION domain-containing protein): implicated via orthology, IEA based on ANKS6 (Hsa)
